XRN2 (Homo sapiens): relations recorded in MSigDB transcription factor motif sets

XRN2 has its expression controlled by CREB1; HIF1A; LEF1; MAX; MAZ; MYC; MYCN; SP1; SP3.